Organism: Homo sapiens
Source: Harmonizome dataset DGIdb Drug Targets 2026
Set type: drug
Association: protein-drug associations by data aggregation and curation
Measurement: association by data aggregation

Genes (33):
IL12RB2, TEK, ZHX2, DDR2, KIT, FBXW7, HLA-C, ARAF, EPHA2, VHL, FRK, RET, MAPK11, RAF1, FGFR2, BRAF, HLA-B, FLT4, FLT1, PDGFRA, KDR, PDGFRB, FGFR1, KRAS, MAP2K1,
NRAS, NTRK1, ABL1, RORC, FGFR3, PTEN, PIK3CA, YES1

Set: REGORAFENIB
Link: https://dgidb.org/results?searchType=drug&searchTerms=REGORAFENIB
